Organism: Canis lupus familiaris
Source: Gene Ontology annotations
Aspect: cellular component
Evidence codes: IEA electronic annotation; ISS sequence or structural similarity

Genes annotated directly (3):
- CTNNB1 (catenin beta 1): part of, IEA; ISS
- TCF4 (transcription factor 4): part of, IEA
- TCF7L2 (transcription factor 7 like 2): part of, IEA

GO term: beta-catenin-TCF7L2 complex
A protein complex that contains beta-catenin and TCF7L2 (TCF4), binds to the TCF DNA motif within a promoter element, and is involved in the regulation of WNT target gene transcription.
Identifier: GO:0070369
Synonyms: beta-catenin-TCF4 complex
Parent terms: is a catenin-TCF7L2 complex; is a beta-catenin-TCF complex
